# TG(22:4(7Z,10Z,13Z,16Z)/20:0/22:4(7Z,10Z,13Z,16Z))

Organism: Homo sapiens
Source: Harmonizome dataset HMDB Metabolites of Enzymes
Set type: metabolite
Association: protein-metabolite associations by manual literature curation
Measurement: association by literature curation

Genes (34):
APOA1 APOA4 APOA5 APOB APOC3 APOE CD36 CEL CES1 CETP CPT1A CPT1B CPT2 DGAT1 DGAT2 LIPA LIPC LIPE LIPF LIPG LPL MGLL MOGAT1 MOGAT2 MOGAT3
MTTP P4HB PLB1 PNLIP PNLIPRP1 PNLIPRP2 PNPLA3 PNPLA4 SLC27A1

Link: http://www.hmdb.ca/metabolites/HMDB54676
